ZFP36L2 (Homo sapiens): relations recorded in curated interaction databases

ZFP36L2 interacts with AKR1C2 (BioGRID) [PMID 29449217]; ARSK (BioGRID) [PMID 29449217]; ATP2C1 (BioGRID) [PMID 29449217]; ATP2C2 (BioGRID) [PMID 29449217]; ATP5F1B (BioGRID) [PMID 29449217]; BANF1 (BioGRID) [PMID 29449217]; BASP1 (BioGRID) [PMID 29449217]; BRD3 (BioGRID) [PMID 29449217]; BRSK1 (BioGRID) [PMID 29449217]; C1QBP (BioGRID) [PMID 29449217]; C1R (BioGRID) [PMID 29449217]; C3 (BioGRID) [PMID 29449217]; CAMK2A (BioGRID) [PMID 29449217]; CAPRIN1 (BioGRID) [PMID 29449217]; CARS2 (BioGRID) [PMID 29449217]; CBY1 (IntAct/BioGRID) [PMID 27173435]; CCAR2 (BioGRID) [PMID 29449217]; CCT6A (BioGRID) [PMID 29449217]; CENPQ (BioGRID) [PMID 29449217]; CFL1 (BioGRID) [PMID 29449217]; CHM (BioGRID) [PMID 29449217]; CLEC16A (BioGRID) [PMID 36538041]; CMYA5 (BioGRID) [PMID 29449217]; CSN2 (BioGRID) [PMID 29449217]; CTNNA1 (BioGRID) [PMID 29449217].
ZFP36L2 interacts with CUL3 (IntAct/BioGRID) [PMID 21145461, 35563538]; DDX20 (BioGRID) [PMID 29449217]; DDX5 (BioGRID) [PMID 29449217]; DGCR2 (BioGRID) [PMID 29449217]; DHX40 (BioGRID) [PMID 29449217]; DLD (BioGRID) [PMID 29449217]; DLST (BioGRID) [PMID 29449217]; EEF2 (BioGRID) [PMID 29449217]; EIF3F (BioGRID) [PMID 29449217]; EIF3G (BioGRID) [PMID 29449217]; EIF3H (BioGRID) [PMID 29449217]; EIF3M (BioGRID) [PMID 29449217]; EIF4B (BioGRID) [PMID 29449217]; ENO1 (BioGRID) [PMID 29449217]; ESR1 (IntAct/BioGRID) [PMID 31527615]; ESR2 (BioGRID) [PMID 29509190]; EZR (BioGRID) [PMID 29449217]; FAM120A (BioGRID) [PMID 33961781]; FBXO11 (BioGRID) [PMID 29449217]; FHIP2A (BioGRID) [PMID 29449217]; FLOT1 (BioGRID) [PMID 29449217]; FYTTD1 (BioGRID) [PMID 29449217]; G3BP1 (BioGRID) [PMID 29449217]; GAPDH (BioGRID) [PMID 29449217]; GAS1 (BioGRID) [PMID 29449217].
ZFP36L2 interacts with GEMIN5 (IntAct/BioGRID) [PMID 26496610]; GPI (BioGRID) [PMID 29449217]; HADHA (BioGRID) [PMID 29449217]; HEXD (BioGRID) [PMID 29449217]; HIF1AN (IntAct/BioGRID) [PMID 26972000, 28514442, 33961781]; HNRNPA2B1 (BioGRID) [PMID 29449217]; HNRNPAB (BioGRID) [PMID 29449217]; HNRNPDL (BioGRID) [PMID 29449217]; HNRNPK (BioGRID) [PMID 29449217]; HNRNPL (BioGRID) [PMID 29449217]; HNRNPM (BioGRID) [PMID 29449217]; HNRNPU (BioGRID) [PMID 29449217]; HSP90AA1 (BioGRID) [PMID 29449217]; HSPA8 (BioGRID) [PMID 29449217]; HSPA9 (BioGRID) [PMID 29449217]; HSPD1 (BioGRID) [PMID 29449217]; HSPE1 (BioGRID) [PMID 29449217]; IRF6 (BioGRID) [PMID 29449217]; ITGB3 (BioGRID) [PMID 29449217]; IVNS1ABP (BioGRID) [PMID 29449217]; JCHAIN (BioGRID) [PMID 29449217]; KGD4 (BioGRID) [PMID 29449217]; KHDRBS1 (BioGRID) [PMID 29449217]; LAD1 (BioGRID) [PMID 33961781]; LCTL (BioGRID) [PMID 29449217].
ZFP36L2 interacts with LDHA (BioGRID) [PMID 29449217]; LDHB (BioGRID) [PMID 29449217]; LRPPRC (BioGRID) [PMID 29449217]; LRRC9 (BioGRID) [PMID 29449217]; LTF (BioGRID) [PMID 29449217]; MAB21L1 (BioGRID) [PMID 29449217]; MDH2 (BioGRID) [PMID 29449217]; MED16 (BioGRID) [PMID 29449217]; MGA (BioGRID) [PMID 29449217]; MIF (BioGRID) [PMID 29449217]; MOV10 (BioGRID) [PMID 29395067]; MRPL12 (BioGRID) [PMID 29449217]; MYBBP1A (BioGRID) [PMID 29449217]; MYCBP (BioGRID) [PMID 29449217]; MYL6 (BioGRID) [PMID 29449217]; NCL (BioGRID) [PMID 29449217]; NEDD4 (BioGRID) [PMID 29449217]; NME1 (BioGRID) [PMID 29449217]; NONO (BioGRID) [PMID 29449217]; NPM1 (BioGRID) [PMID 29449217]; NUP43 (BioGRID) [PMID 26912792]; OBI1 (BioGRID) [PMID 29449217]; OGDH (BioGRID) [PMID 29449217]; OGFR (BioGRID) [PMID 29449217]; OTUD4 (BioGRID) [PMID 29449217].
ZFP36L2 interacts with PABPC1 (BioGRID) [PMID 29449217]; PADI1 (BioGRID) [PMID 29449217]; PCDHA4 (BioGRID) [PMID 29449217]; PCID2 (BioGRID) [PMID 29449217]; PFN1 (BioGRID) [PMID 29449217]; PGD (BioGRID) [PMID 29449217]; PLCH2 (BioGRID) [PMID 29449217]; PLS3 (BioGRID) [PMID 29449217]; POLR2G (BioGRID) [PMID 29449217]; PPIA (BioGRID) [PMID 29449217]; PPIB (BioGRID) [PMID 29449217]; PPP2R5A (BioGRID) [PMID 29449217]; PRDX1 (BioGRID) [PMID 29449217]; PRMT5 (BioGRID) [PMID 29449217]; PROCA1 (BioGRID) [PMID 29449217]; PRPS1 (BioGRID) [PMID 29449217]; PRPS2 (BioGRID) [PMID 29449217]; PRPSAP1 (BioGRID) [PMID 29449217]; PRPSAP2 (BioGRID) [PMID 29449217]; PRSS1 (BioGRID) [PMID 29449217]; PRSS3 (BioGRID) [PMID 29449217]; PTBP1 (BioGRID) [PMID 29449217]; PTPRS (BioGRID) [PMID 29449217]; PUM1 (BioGRID) [PMID 29395067]; PZP (BioGRID) [PMID 29449217].
ZFP36L2 interacts with RAB39A (BioGRID) [PMID 29449217]; RARA (BioGRID) [PMID 29449217]; RBM10 (BioGRID) [PMID 29449217]; REL (BioGRID) [PMID 29449217]; RPL11 (BioGRID) [PMID 29449217]; RPL15 (BioGRID) [PMID 29449217]; RPL22 (BioGRID) [PMID 29449217]; RPL35 (BioGRID) [PMID 29449217]; RPLP1 (BioGRID) [PMID 29449217]; RPLP2 (BioGRID) [PMID 29449217]; RPS10 (BioGRID) [PMID 29449217]; RPS11 (BioGRID) [PMID 29449217]; RPS13 (BioGRID) [PMID 29449217]; RPS15 (BioGRID) [PMID 29449217]; RPS16 (BioGRID) [PMID 29449217]; RPS18 (BioGRID) [PMID 29449217]; RPS19 (BioGRID) [PMID 29449217]; RPS24 (BioGRID) [PMID 29449217]; RPS3 (BioGRID) [PMID 29449217]; RPS3A (BioGRID) [PMID 29449217]; RPS4X (BioGRID) [PMID 29449217]; RPS5 (BioGRID) [PMID 29449217]; RPS7 (BioGRID) [PMID 29449217]; S100A16 (BioGRID) [PMID 29449217]; S100A6 (BioGRID) [PMID 29449217].
ZFP36L2 interacts with SBNO1 (BioGRID) [PMID 29449217]; SETBP1 (BioGRID) [PMID 29449217]; SF1 (IntAct) [PMID 26420826]; SFN (IntAct/BioGRID) [PMID 36931259]; SFPQ (BioGRID) [PMID 29449217]; SIK3 (BioGRID) [PMID 29449217]; SIX1 (BioGRID) [PMID 29449217]; SLC38A10 (BioGRID) [PMID 29449217]; SLIRP (BioGRID) [PMID 29449217]; SMC6 (IntAct/BioGRID) [PMID 26496610]; SPTBN1 (BioGRID) [PMID 29449217]; SPTBN5 (BioGRID) [PMID 29449217]; SQSTM1 (BioGRID) [PMID 34079125]; STK38 (BioGRID) [PMID 29449217]; STRAP (BioGRID) [PMID 29449217]; SUPT16H (BioGRID) [PMID 29449217]; SYNCRIP (BioGRID) [PMID 29449217]; TAGLN2 (BioGRID) [PMID 29449217]; TENM1 (BioGRID) [PMID 29449217]; TET1 (BioGRID) [PMID 29449217]; THRAP3 (BioGRID) [PMID 29449217]; TKT (BioGRID) [PMID 29449217]; TLCD3B (BioGRID) [PMID 29449217]; TMPO (BioGRID) [PMID 29449217]; TOP1MT (BioGRID) [PMID 29449217].
ZFP36L2 interacts with TOP3B (BioGRID) [PMID 35748872]; TPI1 (BioGRID) [PMID 29449217]; TPPP (BioGRID) [PMID 29449217]; TPT1P8 (BioGRID) [PMID 29449217]; TRAPPC9 (BioGRID) [PMID 29449217]; TRIM14 (BioGRID) [PMID 29053956]; TRIM21 (BioGRID) [PMID 29449217]; TRIM31 (BioGRID) [PMID 29449217]; TRIM47 (BioGRID) [PMID 29449217]; TRIM67 (BioGRID) [PMID 36215168]; TTK (BioGRID) [PMID 29449217]; TUBA1B (BioGRID) [PMID 29449217]; TUBB (BioGRID) [PMID 29449217]; TXN (BioGRID) [PMID 29449217]; UACA (BioGRID) [PMID 29449217]; UBC (BioGRID) [PMID 29449217]; UBR3 (BioGRID) [PMID 29449217]; UNC45B (BioGRID) [PMID 29449217]; USP9Y (BioGRID) [PMID 29449217]; XPO1 (BioGRID) [PMID 26673895]; YBX1 (BioGRID) [PMID 29449217]; YWHAB (IntAct/BioGRID) [PMID 24255178, 28514442, 29449217, 33961781, 36931259]; YWHAE (IntAct/BioGRID) [PMID 17979178, 29449217, 35271311, 36931259]; YWHAG (IntAct/BioGRID) [PMID 28514442, 29449217, 33961781, 35271311, 36931259]; YWHAH (IntAct/BioGRID) [PMID 17979178, 28514442, 29449217, 33961781, 36931259].
ZFP36L2 interacts with YWHAQ (IntAct/BioGRID) [PMID 29449217, 36931259]; YWHAZ (IntAct/BioGRID) [PMID 28514442, 29449217, 33961781, 35271311, 36931259]; ZFP36L1 (BIND) [PMID 14981510]; ZFYVE21 (BioGRID) [PMID 29449217]; ZNF18 (BioGRID) [PMID 29449217]; ZNF333 (BioGRID) [PMID 29449217]; ZNF34 (BioGRID) [PMID 29449217]; ZRANB2 (BioGRID) [PMID 29449217]; ZYG11B (BioGRID) [PMID 29449217].
ZFP36L2 is in a complex with HNRNPD (CORUM) [PMID 22203679].